dyschromatosis universalis hereditaria
Homo sapiens, GenCC gene-disease validity submissions

Identifier: MONDO:0000736

Genes (1):
- ABCB6 (ATP binding cassette subfamily B member 6 (LAN blood group)): supportive (autosomal dominant, Orphanet) PMID:23519333
